chromosome 1q41-q42 deletion syndrome
Danio rerio, Alliance of Genome Resources disease annotations

A chromosomal deletion syndrome that has material basis in deletion of the chromosome 1q41-q42 region.

Identifier: DOID:0060412
Synonyms: 1q41-q42 microdeletion syndrome; 1q41q42 microdeletion syndrome
Parent terms: is a autosomal genetic disease; is a chromosomal deletion syndrome; is a holoprosencephaly
Evidence codes: IEA electronic annotation

Associated genes (2):
- tp53bp2a (tumor protein p53 binding protein, 2a): implicated via orthology, IEA based on Trp53bp2 (Mmu)
- tp53bp2b (tumor protein p53 binding protein, 2b): implicated via orthology, IEA based on Trp53bp2 (Mmu)
